Set: peptidase activity, acting on L-amino acid peptides (GO:0070011)
Species: Saccharomyces cerevisiae
Database: YeastEnrichr library GO Molecular Function 2018
Set type: genes annotated to a Gene Ontology molecular function

Genes (35):
RRT12, RPN1, RPN11, MCX1, NMA111, IMP1, AFG3, WSS1, PRE1, YME1, PIM1, PRE4, ULP2, PUP2, PUP3, LAP3, IMP2, PRE6, SCL1, HSP33, PRE9, ULP1, PRE10, PRE7, HSP32,
SNO4, PUP1, YTA12, RRI1, SOM1, PRE3, PRE2, RPN2, PRE5, PRE8
